# LEF1 (lymphoid enhancer binding factor 1)

Organism: Homo sapiens
Source: ChEA3 tissue library, brain
Content: genes co-expressed with the factor in samples of this tissue

Co-expressed genes (300):
GLI3, MFAP2, SFRP1, SINHCAF, CDON, HMGA2, PTBP2, EEF1A1, HMGB2, OR1L6, CKS2, RP11-52B19.1, DMRTA2, RPS3, TFAP2C, DACH1, HMGN2, RP11-702F3.2, RPL7, NEUROG2, RPL5, TRIM59, EMX2, RPL9P32, RPL18A,
ARRDC3, FANCD2, RPL5P19, RPL3, RP11-809N15.3, SYNE2, AMBN, CNOT9, LIX1, RPL21, UHRF1, AJUBA, SKIDA1, LHX2, RAN, TOB1, TP53, CTC-359D24.3, MARCKSL1P2, HES1, G6PC1, HELLS, BIRC5, CDC25C, TRA2A,
ZNF738, ORC6, RPLP0, EXOSC8, ANP32E, RP11-646I6.3, GLYATL1, PLAGL1, SALL4, CCNB1IP1, SMC3, ARID2, KCNJ14, RPS15A, HNRNPA1, PTTG1, RPS11, HILPDA, SRSF10, GLYATL1P2, RUMY3, H2AZ1, HNRNPC, TCF7L2, AP006294.2,
PDK1, CDCA8, SPC24, RSL24D1P2, NUSAP1, MDK, EIF3L, OSER1, KIF2C, DMRT3, RPL15, ADAMTS9, H3-3B, TMCC1P1, CKS1B, UBE2C, FILIP1, ILF2, EIF2S3, KIF22, RP11-384A12.1, SRSF7, ZIC2, RPS2P41, SMARCC1,
TMEM236, OTUD6A, PSMD11, VCAN, BCL11A, SCIN, RP11-357G3.2, IQGAP3, RFC3, LSM6P2, MIR1915HG, HNRNPA2B1, MUSK, NPM1, SUMO2, CNIH4, ATAD5, CCNB2, TEKTL1, TPX2, AC062016.3, EEF1A1P13, G2E3, NONO, CES1P1,
RPL39L, C6orf132, HMGB1, QTRT2, CASP2, NOG, TGFBR1, TRIM73, TIMELESS, PAN3, KIF23, SGO1, TLE3, RBMX, CNR2, OTX1, FZD8, HMGN3, ACTG1P9, SLC25A45, NBPF26, IYD, FEZF2, RMI2, SCUBE3,
ODC1, FZD2, FKBP4P8, RP11-357E16.1, LAMA1, ATP5MC2, CHD7, E2F2, RAE1, PHIP, GJC1, RP11-139K1.2, AC151960.1, RP11-616M22.10, RP11-160C18.4, RP5-1014O16.1, MID1, RBMY2QP, RBMY2EP, NR6A1, RP11-1035H13.3, PARD6B, HJURP, RP13-644M16.4, RP11-359P14.3,
AC010492.4, SKA2, GTSE1, RP11-324E6.4, RP4-630C24.1, UGT2A1, RP11-864G5.8, OR4D7P, IGHJ2, LILRP2, USP9YP22, RP11-182J1.11, RP11-428G5.6, HMGB3, LARP1BP3, RAB9AP5, RP5-1014O16.9, RP13-77O11.8, SSX15P, RBMY2AP, RP11-793L10.1, TRAJ59, RP11-541G7.4, RP13-34L8.8, UNC93B8,
SYF2P1, RP4-710L4.2, RP11-467N20.6, AC015818.6, USP9YP15, TSPY12P, RP4-724P12.2, RP11-485B17.3, RBMY2CP, RBMY2DP, RP11-138A23.1, OR2A41P, RP11-23E10.5, ZNF736P4Y, RP11-413N13.1, PGBD4P6, RP11-338I24.1, PCLAF, TAF9P1, TAF9P2, TRDJ1, RP11-338N12.1, RP1-197O17.3, RP11-552E4.4, RFPL4AP5,
OPN1MW2, IGHV1-68, RP4-655L22.5, RP11-31A23.1, RP11-183K14.1, MTND3P7, FAM8A5P, IGHVIII-26-1, IGKV2-36, AC007322.5, DEFB110, AC005042.1, AC006499.9, AC008622.1, AC010518.2, AC011380.1, AC012363.1, AC016734.1, AC022210.1, AC026449.1, AC055866.1, AC063956.1, AC063956.2, AC069499.1, AC073130.2,
AC098784.1, AC104581.1, AC105009.1, AL135842.1, AL138751.1, AL158839.1, AL162426.1, AL356135.1, AP001888.1, CH17-184J24.5, CR759815.1, CR847794.1, CT476828.15, CT476828.7, CT476828.8, GU182339.12, GU182339.6, GU182343.5, GU182347.12, GU182352.6, GU182354.3, GU182354.5, GU182358.3, IGHD1-1, IGHD1-14,
IGHD1-20, IGHD1-26, IGHD1-7, IGHD1OR15-1A, IGHD1OR15-1B, IGHD2-15, IGHD2-2, IGHD2-21, IGHD2-8, IGHD3-16, IGHD3-22, IGHD3-3, IGHD3-9, IGHD4-11, IGHD4-17, IGHD4-23, IGHD4-4, IGHD4OR15-4A, IGHD4OR15-4B, IGHD5-12, IGHD5-18, IGHD5-24, IGHD5-5, IGHD5OR15-5A, IGHD5OR15-5B
